Organism: Mus musculus
Source: Gene Ontology annotations
Aspect: cellular component
Evidence codes: IDA direct assay; ISO sequence orthology

Genes annotated directly (1):
- Casp4 (caspase 4, apoptosis-related cysteine peptidase): part of, IDA PMID:23887873; IDA PMID:30135078; ISO

GO term: non-canonical inflammasome complex
An inflammasome complex containing CASP4, known as caspase-11 (Casp11) in mouse, which assembles upon cytosolic lipopolysaccharide-binding and directly activates Gasdermin-D (GSDMD).
Identifier: GO:0160074
Parent terms: is a protein-containing complex; part of cytosol
